Organism: Danio rerio
Source: FishEnrichr library GO Molecular Function 2018
Set type: genes annotated to a Gene Ontology molecular function

Genes (13):
- cnot1 (CCR4-NOT transcription complex, subunit 1)
- nrip1b (nuclear receptor interacting protein 1b)
- ppid (peptidylprolyl isomerase D)
- LOC103911606
- lef1 (lymphoid enhancer binding factor 1)
- nr4a2b (nuclear receptor subfamily 4, group A, member 2b)
- pagr1 (PAXIP1 associated glutamate-rich protein 1)
- nr4a3 (nuclear receptor subfamily 4, group A, member 3)
- nrip1a (nuclear receptor interacting protein 1a)
- nr4a2a (nuclear receptor subfamily 4, group A, member 2a)
- nr4a1 (nuclear receptor subfamily 4, group A, member 1)
- prkcbb (protein kinase C, beta b)
- znf366 (zinc finger protein 366)

Gene set: steroid hormone receptor binding (GO:0035258)
